Reduced systolic function
Homo sapiens, DisGeNET, all sources

UMLS: C4025008
Class: Finding

Score 0.1 to 0.3 (8):
DES PLN SCN5A SGCD TPM2 TPM3 LIMS2 MYPN
